Organism: Homo sapiens
Source: DisGeNET, all sources
Class: Disease or Syndrome

Score 0.3 or more (22):
TLR4, EDN1, ACE, AGT, MYH9, EPO, APOE, GLA, IFNG, TRPC6, CYBA, PPARG, MME, INF2, CYP24A1, IDH2, IFNA2, INS, LEPR, LMX1B, NOX4, CFHR5

Score 0.1 to 0.3 (21):
IL1B, KL, PARP1, CD80, HIF1A, MT1A, MT2A, PHEX, SLC22A2, TBXA2R, TLR2, NAMPT, PPARGC1A, RHCG, ACMSD, SLCO4C1, PKD1, PTH, REN, TGFB1, UMOD

Score below 0.1, mostly text-mined (335):
ALB, LCN2, MPO, MTHFR, TNF, APRT, FGF23, APOL1, RAPGEF5, CD2AP, ACTN4, SCARB2, CLCN5, LPA, SERPINA5, CCL2, HNF1B, ADIPOQ, IGAN1, AGTR1, B2M, CASR, CRP, CST3, CFH,
IL6, IL18, NOS3, VDR, NPHS2, UTS2, ADAMTS13, HAMP, ADM, AGXT, ANPEP, AQP2, COL4A3, COL4A4, COL4A5, KLK1, LAMB2, LEP, MMP2, PAX2, BSND, CLDN16, SLC17A5, NT5C1A, CNDP1,
LRSAM1, COPD, ADCYAP1, ANGPT1, AVP, BCL2, C3, CCR5, CYP3A4, CYP11B2, DPP4, DSPP, EGFR, ELANE, STX2, F5, G6PC1, IFNA1, IFNA13, IL1A, IL1RN, LAMA5, LCAT, CD46, NR3C2,
MUC1, NPHP1, SERPINE1, ABCB1, PKD2, PODXL, PON1, SLC5A2, SPP1, STAT4, TP53, TSC2, VEGFA, CABIN1, FGF21, RMND1, BTBD8, MIR499A, CCR2, ACTB, ADD1, ADRB1, JAG1, AKR1B1, ALPP,
AMBP, ANGPT2, APOA1, APOA4, APOC3, APOH, ARSL, SERPINC1, ATHS, BMP7, VPS51, CASP6, CAT, CAV1, CD5L, CD6, CD59, CISH, CLCNKB, CCR6, COL4A6, CLDN7, CSF2, CCN2, CTNNB1,
CX3CR1, CYP2D6, DCN, DECR1, DLG1, DNMT3B, EGR1, EPHB2, EPOR, ESRRG, ETF1, EYA1, F3, FECH, FLI1, FLII, FLNB, FLT1, FN1, GATA3, GCG, GCNT2, GGT1, CBLIF, GLP1R,
GOT1, GPT, GSN, GUCA2A, HAGH, HLA-B, HLA-DQB1, HLA-DRB1, HLF, HP, HSPG2, IGF1, IL2, IL2RA, CXCR1, IL10, ILK, ISG20, ITGB1, ITGB2, KCNMB1, KIR2DS4, KNG1, KRT18, LDLR,
LYZ, MBL2, MECP2, MEN1, MMP9, MPV17, MSH2, MSX2, MT-CO1, MT-CO2, MTX1, MYB, NPY, NPHS1, NPR3, OCRL, SIX6, PRKN, ENPP1, PGF, PIK3C3, PKHD1, PLAU, PLG, CTSA,
MAPK1, MASP1, PRTN3, PTGS1, PTGS2, PTHLH, PTH1R, RAC1, KDM5A, RELA, RENBP, SALL1, SCT, CCL5, CCL20, SDC1, SDC2, SELL, SLPI, SREBF1, SREBF2, TERT, TFPI, TGFBR2, THBD,
TIMP1, TIMP2, TM7SF2, TRPC5, TSC1, TTR, UCP2, UGT1A, BEST1, VWF, WT1, XDH, PAX8, NR4A3, CUBN, TAM, EPX, ITGA8, DGKE, DEGS1, RUVBL1, USO1, NRP1, APLN, SLC7A7,
CLDN1, RGN, KLF4, GDF15, MTRF1, IQCB1, KEAP1, ATP6AP2, GDF11, SEMA3A, NXF1, SLC34A2, PDLIM5, HBS1L, CCL27, FERMT2, KIF3A, SLC2A6, RASSF1, SEC14L2, PADI4, SMUG1, PLA2G15, DIANPH, FJX1,
ATRNL1, INVS, IL17B, PDLIM3, DESI1, SLCO1B3, NXPH1, SMARCAL1, IL20, SOST, MRPS7, ADIPOR1, MZB1, SOX18, NLGN3, BNC2, MAP1S, NAT10, PPP6R3, ACSS2, ANKH, SLC2A9, SUCNR1, WDR19, SQOR,
TRPV4, ADGRL4, NOD2, WNK4, MUL1, DHX40, CCDC51, EHMT1, COQ8B, ASRGL1, KIRREL2, GLIS2, ACCS, FBXO32, RBM45, IL34, CLDN19, KLB, CBLL2, SLC35G1, ADGRF5, FRMD3, SLC9C1, SLC26A5, MIR21,
MIR216A, GGTLC5P, GGTLC3, GGT2P, GGTLC4P, ZGLP1, TIMM23, MIR499B, RN7SL263P, MTCO2P12

Disease: Kidney Failure
UMLS: C0035078
